GO term: 3,4-dihydroxyphenylacetaldehyde synthase activity
Species: Arabidopsis thaliana
Database: Gene Ontology annotations
Description: Catalysis of the reaction: L-dopa + O2 + H2O + H+ = 3,4-dihydroxyphenylacetaldehyde + CO2 + NH(4)+ + H2O2.
Identifier: GO:0106425
Synonyms: DHPAA synthase
Parent terms: is a carboxy-lyase activity
Aspect: molecular function
Evidence codes: EXP inferred from experiment; IEA electronic annotation

Genes annotated directly (1):
- AAS (Pyridoxal phosphate (PLP)-dependent transferases superfamily protein): enables, EXP PMID:21284755; IEA
